# PMC3102668-pone.0019774.s021.xls-LR Vs LT Up-Regulated Prenatal-Pig Gene Symbol

Organism: Homo sapiens
Source: Enrichr library Rummagene signatures
Set type: gene sets mined from supplementary tables of open-access papers
Resource: https://rummagene.com/

Labelled up (28):
- ATP2A2 (ATPase sarcoplasmic/endoplasmic reticulum Ca2+ transporting 2)
- CD14 (CD14 molecule)
- COX7C (cytochrome c oxidase subunit 7C)
- ECI2 (enoyl-CoA delta isomerase 2)
- EIF4E2 (eukaryotic translation initiation factor 4E family member 2)
- H2AZ1 (H2A.Z variant histone 1)
- HSD3B1 (hydroxy-delta-5-steroid dehydrogenase, 3 beta- and steroid delta-isomerase 1)
- HSD3B2 (hydroxy-delta-5-steroid dehydrogenase, 3 beta- and steroid delta-isomerase 2)
- NME1-NME2 (NME1-NME2 readthrough)
- NME2 (NME/NM23 nucleoside diphosphate kinase 2)
- NME2P1 (NME2 pseudogene 1)
- PEMT (phosphatidylethanolamine N-methyltransferase)
- PLCD4 (phospholipase C delta 4)
- POMC (proopiomelanocortin)
- PSMB7 (proteasome 20S subunit beta 7)
- PSMD4 (proteasome 26S subunit ubiquitin receptor, non-ATPase 4)
- PTH1R (parathyroid hormone 1 receptor)
- RAMP2 (receptor activity modifying protein 2)
- RPL22 (ribosomal protein L22)
- RPLP1 (ribosomal protein lateral stalk subunit P1)
- RPS20 (ribosomal protein S20)
- SCD (stearoyl-CoA desaturase)
- SQLE (squalene epoxidase)
- TCF7L2 (transcription factor 7 like 2)
- TPM2 (tropomyosin 2)
- TPM3 (tropomyosin 3)
- UBE2L3 (ubiquitin conjugating enzyme E2 L3)
- UBE2L5 (ubiquitin conjugating enzyme E2 L5)

Study: PMC3102668
